Set: retinoschisis
Species: Homo sapiens
Database: Harmonizome dataset DISEASES Text-mining Gene-Disease Association Evidence Scores
Set type: disease
Association: gene-disease associations from automated text-mining of biomedical literature
Measurement: association by text-mining

Genes (54):
RS1, SKP1, NR2E3, ABCA4, NDP, PHKA2, SARM1, CRX, PDHA1, ZFX, ATP1B2, RGS11, ZFYVE1, PPEF1, PPP1R10, KCNV2, GUCA1A, GLRA2, RIMS1, NRL, CBR1, ATP1A3, BEST1, FNDC3A, S100G,
CLIP1, RPE65, BCAN, MFRP, IKBKG, VSX2, THEM4, DDR1, PAX6, PRDX6, ATP11A, TMEM11, TNC, PITX1, SLC6A1, GRPR, RPGR, SP6, NDUFB11, CST3, CALB1, L1CAM, HTRA1, GFAP, COL2A1,
PAH, CRYAB, DCN, TIMP3
